Organism: Homo sapiens
Source: miEAA, GO Annotations indirect mature

microRNAs (97):
- hsa-let-7b-5p
- hsa-miR-106a-5p
- hsa-miR-106b-5p
- hsa-miR-126-5p
- hsa-miR-1266-5p
- hsa-miR-1277-5p
- hsa-miR-135a-3p
- hsa-miR-151a-5p
- hsa-miR-151b
- hsa-miR-153-3p
- hsa-miR-16-2-3p
- hsa-miR-17-5p
- hsa-miR-195-3p
- hsa-miR-20a-5p
- hsa-miR-20b-5p
- hsa-miR-214-3p
- hsa-miR-25-3p
- hsa-miR-302a-3p
- hsa-miR-302b-3p
- hsa-miR-302c-3p
- hsa-miR-302d-3p
- hsa-miR-302e
- hsa-miR-3121-3p
- hsa-miR-3131
- hsa-miR-3153
- hsa-miR-32-5p
- hsa-miR-329-5p
- hsa-miR-338-5p
- hsa-miR-33a-3p
- hsa-miR-3609
- hsa-miR-3613-3p
- hsa-miR-3619-5p
- hsa-miR-362-5p
- hsa-miR-363-3p
- hsa-miR-3664-3p
- hsa-miR-367-3p
- hsa-miR-372-3p
- hsa-miR-373-3p
- hsa-miR-3940-5p
- hsa-miR-4307
- hsa-miR-4433a-3p
- hsa-miR-4446-5p
- hsa-miR-4477a
- hsa-miR-448
- hsa-miR-4507
- hsa-miR-4518
- hsa-miR-4699-5p
- hsa-miR-4722-5p
- hsa-miR-4778-3p
- hsa-miR-4795-3p
- hsa-miR-4796-3p
- hsa-miR-490-3p
- hsa-miR-495-5p
- hsa-miR-5009-3p
- hsa-miR-500a-5p
- hsa-miR-500b-5p
- hsa-miR-519d-3p
- hsa-miR-520a-3p
- hsa-miR-520b-3p
- hsa-miR-520c-3p
- hsa-miR-520d-3p
- hsa-miR-520e-3p
- hsa-miR-526b-3p
- hsa-miR-548ah-5p
- hsa-miR-5584-5p
- hsa-miR-5585-3p
- hsa-miR-561-3p
- hsa-miR-5687
- hsa-miR-576-3p
- hsa-miR-6079
- hsa-miR-611
- hsa-miR-6165
- hsa-miR-627-3p
- hsa-miR-629-5p
- hsa-miR-6510-5p
- hsa-miR-654-3p
- hsa-miR-665
- hsa-miR-671-3p
- hsa-miR-671-5p
- hsa-miR-6733-5p
- hsa-miR-6739-5p
- hsa-miR-6740-5p
- hsa-miR-6750-5p
- hsa-miR-6800-5p
- hsa-miR-6822-5p
- hsa-miR-6828-5p
- hsa-miR-6839-3p
- hsa-miR-6840-3p
- hsa-miR-6844
- hsa-miR-6894-5p
- hsa-miR-761
- hsa-miR-92a-3p
- hsa-miR-92b-3p
- hsa-miR-93-5p
- hsa-miR-944
- hsa-miR-9500
- hsa-miR-98-5p

microRNA set: retrograde transporter complex, Golgi to ER (GO:0061852)
